# RISC complex binding (GO:1905172)

Organism: Homo sapiens
Source: miEAA, GO Annotations indirect mature

microRNAs (64):
- hsa-let-7a-5p
- hsa-let-7b-5p
- hsa-let-7c-5p
- hsa-miR-1184
- hsa-miR-122-5p
- hsa-miR-124-3p
- hsa-miR-1301-3p
- hsa-miR-1304-3p
- hsa-miR-143-5p
- hsa-miR-1470
- hsa-miR-149-5p
- hsa-miR-16-5p
- hsa-miR-184
- hsa-miR-198
- hsa-miR-216a-5p
- hsa-miR-25-3p
- hsa-miR-26b-5p
- hsa-miR-3135b
- hsa-miR-361-5p
- hsa-miR-3652
- hsa-miR-3667-3p
- hsa-miR-425-3p
- hsa-miR-4270
- hsa-miR-4418
- hsa-miR-4423-5p
- hsa-miR-4430
- hsa-miR-4434
- hsa-miR-4441
- hsa-miR-4469
- hsa-miR-449b-5p
- hsa-miR-4516
- hsa-miR-4660
- hsa-miR-4667-3p
- hsa-miR-4685-5p
- hsa-miR-4691-5p
- hsa-miR-5009-3p
- hsa-miR-504-3p
- hsa-miR-5047
- hsa-miR-505-3p
- hsa-miR-509-3-5p
- hsa-miR-509-5p
- hsa-miR-5698
- hsa-miR-5703
- hsa-miR-6499-3p
- hsa-miR-6501-5p
- hsa-miR-6734-3p
- hsa-miR-6736-3p
- hsa-miR-6749-3p
- hsa-miR-6754-5p
- hsa-miR-6756-3p
- hsa-miR-6760-5p
- hsa-miR-6770-5p
- hsa-miR-6787-3p
- hsa-miR-6792-3p
- hsa-miR-6837-5p
- hsa-miR-6845-3p
- hsa-miR-6878-5p
- hsa-miR-6890-3p
- hsa-miR-7113-5p
- hsa-miR-744-3p
- hsa-miR-877-3p
- hsa-miR-92b-3p
- hsa-miR-93-3p
- hsa-miR-93-5p
